negative regulation of JNK cascade (GO:0046329)
Mus musculus, miEAA, GO Annotations mature

microRNAs (1):
mmu-miR-92a-3p
